# protein catabolic process in the vacuole

Organism: Danio rerio
Source: Gene Ontology annotations
Aspect: biological process
Evidence codes: IPI physical interaction

The chemical reactions and pathways resulting in the breakdown of a protein in the vacuole, usually by the action of vacuolar proteases.

Genes annotated directly (1):
- rock2a (rho-associated, coiled-coil containing protein kinase 2a): acts upstream of or within, IPI with UniProtKB:P36897 PMID:19509062

Further genes annotated to more specific terms (3):
rbm47, smurf2, tpp1

Identifier: GO:0007039
Parent terms: is a protein catabolic process
Child terms with annotated genes: lysosomal protein catabolic process (3)
